# epithelial fluid transport (GO:0042045)

Organism: Drosophila melanogaster
Source: FlyEnrichr library GO Biological Process GeneRIF
Set type: genes linked to the term through PubMed papers that mention both

Genes (10):
Irk2, Ncc69, Wnk, Dh44, Irk1, fray, for, Pkg21D, Lk, Pde6
